# Canonical NF-kappaB Signal Transduction (GO:0007249)

Organism: Homo sapiens
Source: Enrichr library GO Biological Process 2026
Set type: genes annotated to a Gene Ontology biological process
Resource: http://www.geneontology.org/

Genes (40):
CREBBP HACD3 TRADD RIPK1 IRAK4 CARD11 TBK1 TAB1 IRAK2 NOD2 RELB EP300 DEFB124 TAB3 IRAK1 TLR9 TRIM8 PRDX4 NFKB1 TRAF6 RIPK2 ADAM8 MYD88 TAB2 NLRC3
BCL3 REL TLR8 TLR7 IKBKG BIRC3 CHUK RELA MYO18A NPM1 BIRC2 NFKB2 NFKBIA MAP3K7 IKBKB
